cellular response to heparin
Sus scrofa, Gene Ontology annotations

Any process that results in a change in state or activity of a cell (in terms of movement, secretion, enzyme production, gene expression, etc.) as a result of a heparin stimulus.

Identifier: GO:0071504
Parent terms: is a response to heparin; is a cellular response to nitrogen compound; is a cellular response to oxygen-containing compound
Aspect: biological process
Evidence codes: IEA electronic annotation; ISS sequence or structural similarity

Genes annotated directly (2):
- SOX9 (SRY-box transcription factor 9): involved in, IEA; ISS
- SLIT2 (slit guidance ligand 2): involved in, IEA
